PFOCR Pathway Figure Associations 2023
Organism: Homo sapiens
Source: Harmonizome

PMC3047613__F2: CDK5, HTT, RHEB, SIRT1
  Model: The kinase IKK may activate Htt degradation by a mammalian version of the yeast Cvt pathway (Pathway Figure Optical Character Recognition, )
PMC2666844__F5: GRB2, HGF, MET
  Simplified schematic of hepatocyte growth factor (HGF)/MET signaling pathway (Pathway Figure Optical Character Recognition, )
PMC3113675__F7: DVL3, G3BP1, PRMT1, WNT3A
  Arginine methylation of G3BP1 regulates both Ctnnb1 mRNA and canonical Wnt/Beta-catenin signaling (Pathway Figure Optical Character Recognition, )
PMC2836529__F3: BDNF, MMP2, NGF
  Neurotrophin actions on the endothelial cell (Pathway Figure Optical Character Recognition, )
PMC2953155__F5: CCL4, IRF7, JAK1, TYK2
  Model schematic of Nipah virus-triggered DC immune response mechanisms and antagonist activity of the response (Pathway Figure Optical Character Recognition, )
PMC3245760__F2: BMP1, MMP2, SMAD2, SMAD3, SMAD4
  Cannonical pro-fibrotic TGFB signaling is initiated by the binding of active TGFB to TGFB receptors (Pathway Figure Optical Character Recognition, )
PMC2720375__F7: ATF1, CCR4, HBA2, RAD51, TF, TPP1
  Genome-Wide Screen of Genes Required for Caffeine Tolerance in Fission Yeast (Pathway Figure Optical Character Recognition, )
PMC2826542__F1: BAX, BID, GSK3B, JAK1, PDK1, PTEN
  An Overview of IL-7 Biology and Its Use in Immunotherapy (Pathway Figure Optical Character Recognition, )
PMC1134761__F4: APC, CA4, NET1
  Essential tension and constructive destruction: the spindle checkpoint and its regulatory links with mitotic exit (Pathway Figure Optical Character Recognition, )
PMC209410__F2: EXT1, EXT2, IHH, SMO
  A working model of mammalian bone development (Pathway Figure Optical Character Recognition, )
PMC128142__F1: GIP, GP2, PIGA, PIGB, PIGM
  Proposed biosynthetic pathway of GPI in the ER of P (Pathway Figure Optical Character Recognition, )
PMC2956119__F2: BCR, CD40, FAS
  The many roles of FAS receptor signaling in the immune system. (Pathway Figure Optical Character Recognition, )
PMC2242750__F1: GAB2, ITK, LAT, PLCG1
  Schematic representation of GADS-related signaling in T cells (Pathway Figure Optical Character Recognition, )
PMC2928959__F6: APC, EGFR, GSK3B, LRP5, LRP6, MUC1
  Hypothetical model for EGFR-dependent loss of cell polarity and activation of Wnt signaling in CS-exposed human airway epithelium (Pathway Figure Optical Character Recognition, )
PMC3120937__F1: APC, EGFR, LRP5, LRP6, MET, MTOR
  Signalling pathways in oesophageal adenocarcinoma (Pathway Figure Optical Character Recognition, )
PMC2712453__F5: BAD, BCR, MTOR, PC
  Erb-associated signaling pathways (Pathway Figure Optical Character Recognition, )
PMC2671631__F1: ASL, NAGK, NAGS
  The L-arginine biosynthetic pathway and its association to proline and polyamine biosynthesis (Pathway Figure Optical Character Recognition, )
PMC2939392__F2: IRF3, MAL, MYD88, SOCS1, TIRAP, TLR4
  Proposed inhibitory mechanisms of SOCS1 on TLR signaling (Pathway Figure Optical Character Recognition, )
PMC3183286__F2: CIB1, HDAC1, HDAC2, TRADD, TRAF2
  The role of sphingosine kinase localization on substrate utilization and delivery of S1P to specific sites for secretion or loading of intracellular effectors (Pathway Figure Optical Character Recognition, )
PMC2724778__F3: C2, DBP, TG
  Hypothesis-driven two-factor common pathway model path diagram of the metabolic syndrome (Pathway Figure Optical Character Recognition, )
PMC2762604__F11: BTD, PDPK1, PPIA, SRC
  Proteomic and Phospho-Proteomic Profile of Human Platelets in Basal, Resting State: Insights into Integrin Signaling (Pathway Figure Optical Character Recognition, )
PMC2517296__F1: MYD88, PTEN, TRADD, TRAF2, TRAF5, TRAF6
  The co-ordinated activation of pro-inflammatory signalling pathways by TLR ligands and the pro-inflammatory cytokines TNFA, IL-1 and IFN (Pathway Figure Optical Character Recognition, )
PMC2854301__F9: GLI1, REST, SHH
  The Transcriptional Repressor REST/NRSF modulates Hedgehog Signaling (Pathway Figure Optical Character Recognition, )
PMC140665__F8: NLK, WNT1, WNT5A
  Interaction between the Wnt/Beta-catenin and Wnt/Ca2+ pathways (Pathway Figure Optical Character Recognition, )
PMC2575629__F3: CD40, LTBR, REL, TRAF3
  Alternative pathway of NFKB activation (Pathway Figure Optical Character Recognition, )
PMC2078333__F1: FOS, GRB2, JUN, MYC
  Summary of known actions of activated ras-p21 in cells, beginning (top, left) when a growth factor binds to its cell receptor (Pathway Figure Optical Character Recognition, )
PMC3196210__F2: BDNF, GC, GPI, NACA
  Relationships of different neurons in the striatum and neurotransmitter signaling involved in interval timing (Pathway Figure Optical Character Recognition, )
PMC151358__F5: BAX, BMF, DLC1, ENDOG, HTRA2, STS
  JNK-dependent apoptosis signaling pathway (Pathway Figure Optical Character Recognition, )
PMC2691147__F1: PTCH1, SMO, SUFU
  Hh signalling–a simplified model (Pathway Figure Optical Character Recognition, )
PMC2850427__F2: ADA, AHCY, APRT, PNP, PPAT, UMPS
  Simplified Overview of the Purine Metabolism PathwayThe scheme is derived from KEGG Pathways hsa00230 (purine metabolism) and hsa00240 (pyrimidine metabolism) (Pathway Figure Optical Character Recognition, )
